# positive regulation of Schwann cell proliferation (GO:0010625)

Organism: Mus musculus
Source: miEAA, GO Annotations indirect mature

microRNAs (3):
mmu-miR-324-3p, mmu-miR-9-5p, mmu-miR-363-5p
